Organism: Homo sapiens
Source: Enrichr library Jensen COMPARTMENTS
Set type: proteins located in a subcellular compartment
Resource: http://compartments.jensenlab.org/

Genes (576):
A2M, ABHD8, ACE, ACKR1, ACKR2, ACMSD, ACTL7B, ADGRG6, ADGRL2, AFP, AGBL2, AGPS, AICDA, AKR1E2, AKT1, ALB, ALK, ANKMY1, APOE, APOH, APP, AQP4, ARG1, ARHGAP26, ARHGAP42,
ART4, ASPN, B2M, B3GAT1, B4GALT4, BCAS3, BCL6, BNC1, BTK, BTLA, C1GALT1C1, C1orf210, C1S, C3, C3W5P5, C4A, C4B, C8G, CA2, CACNA2D4, CAMKV, CAPN14, CARS1, CCL1, CCL11,
CCL16, CCL17, CCL19, CCL2, CCL20, CCL21, CCL24, CCL26, CCL3, CCL4, CCL4L1, CCL5, CCL7, CCR1, CCR3, CCR5, CCR7, CCR8, CCR9, CD14, CD163, CD180, CD19, CD1D, CD2,
CD200, CD200R1, CD207, CD22, CD244, CD247, CD248, CD27, CD274, CD276, CD33, CD34, CD37, CD38, CD4, CD40, CD40LG, CD44, CD46, CD48, CD5, CD52, CD55, CD58, CD59,
CD6, CD63, CD68, CD69, CD7, CD70, CD72, CD79A, CD79B, CD80, CD81, CD83, CD86, CD8A, CD9, CDC42BPG, CDIPT, CDR1, CDR2, CDR2L, CDSN, CEACAM5, CEACAM6, CEACAM8, CENPV,
CFAP97, CFB, CFHR4, CFP, CHL1, CHRNA1, CLEC7A, CNTN1, COL17A1, COPS7A, CPB1, CR1, CR2, CRLF2, CRP, CSF2, CSF3, CSN2, CTAG1B, CTLA4, CTNNA1, CTSB, CTSG, CTSL, CWF19L1,
CXCL1, CXCL10, CXCL11, CXCL13, CXCL8, CXCL9, CXCR3, CXCR4, CXCR5, DAND5, DAPP1, DDX41, DDX53, DEFA4, DLL4, DNAH11, DPP4, DPT, DSG1, DSG3, DST, DUSP1, DUSP5, DUSP8, EGF,
EGFR, EIF3A, EMB, EMILIN3, ENO1, ENPEP, ENPP3, EPCAM, EPGN, EPHA2, EPX, ERBB2, ERBB3, ERLEC1, ERVV-1, ERVW-1, F12, F2, F3, F7, F8, F8A1, F8A3, F9, FAM120B,
FANCB, FAS, FASLG, FBXO8, FCAR, FCER1A, FCER2, FCGR1A, FCGR2A, FCGR2B, FCGR3A, FCGR3B, FCGRT, FCRL3, FCRL5, FDCSP, FLNC, FLT1, FLT3, FLT3LG, FOXP3, FRMD7, FUT4, FUT8, GABBR2,
GAD2, GALNT4, GAST, GATA3, GBA1, GDAP2, GHITM, GKN2, GLS, GOLPH3, GOT2, GP5, GPA33, GPNMB, GPR132, GPT2, GYPA, GYPC, GZMB, H1-3, H2AC18, H2AC20, H2BC15, H2BC21, H2BC26,
H2BC5, H3BPX4, HACL2, HADH, HAVCR2, HBE1, HDAC7, HDX, HHAT, HLA-A, HLA-B, HLA-DOB, HLA-DQA1, HLA-DQA2, HLA-DQB1, HLA-DQB2, HLA-DRB1, HP, HPGDS, HRAS, HRH2, HSA-MIR-1287-5P, HSA-MIR-223-5P, HSA-MIR-450B-5P, HSPA4,
HSPD1, HSPE1, HTRA1, HUG1, ICAM1, ICAM3, ICOSLG, ID2, IFIT3, IFNA1, IFNA2, IFNB1, IFNG, IGF1, IGF1R, IGF2, IGIP, IGLL5, IGLON5, IL10, IL10RA, IL13, IL13RA2, IL15, IL17A,
IL17F, IL17RA, IL17RB, IL18, IL18BP, IL1A, IL1B, IL1R1, IL1RN, IL2, IL21, IL21R, IL22, IL23A, IL25, IL27RA, IL2RA, IL3, IL31, IL33, IL3RA, IL4, IL4R, IL5, IL6,
IL7, IL7R, IL9, ING1, INS, IRF4, ITGA2B, ITGAE, ITGAL, ITGAM, ITGAX, ITGB2, ITGB3, ITIH4, ITSN2, JCHAIN, KCNH1, KDR, KIR2DL1, KIT, KITLG, KLK3, KLK4, KLKB1, KNG1,
KNTC1, KPTN, KRAS, KRT78, LAG3, LALBA, LAMP1, LAT, LCK, LGALS3, LGALS3BP, LGALS7, LGALS7B, LINC01150, LOXL1, LPO, LRP4, LTA, LTBR, LY75, LY9, LY96, LYVE1, LYZ, MAF,
MAGEB1, MAGEB5, MALT1, MBL2, MBP, MDK, MIF, MIR557, MLLT10, MMAB, MME, MMP3, MOG, MPO, MRAP, MS4A2, MSLN, MST1R, MTRNR2L5, MUC1, MUC5AC, MUCL3, MUSK, MYD88, MYOM2,
NANP, NBPF10, NCAM1, NCR3, NELFCD, NEU2, NFASC, NGF, NLRP3, NOD2, NUMBL, ONECUT3, PAPPA-AS2, PAX5, PBK, PCAT2, PCSK9, PDC, PDCD1, PDCD1LG2, PDCL, PDZD2, PEDS1, PF4, PIGA,
PIGG, PIGR, PLA2G1B, PLA2R1, PMEL, POLR1H, POMC, POU2AF1, PPIL6, PPT2, PRB2, PRDM1, PRL, PRSS1, PRSS3, PRSS58, PRTN3, PTBP2, PTGDR2, PTPRC, PTPRN, PTS, RAG1, RAG2, RBM6,
RBP3, RC3H1, RELB, RETNLB, RHCE, RHD, RNASE2, RNASE3, RO60, RPL7, RPS19, RPSA, RTN4IP1, S100B, SAMHD1, SCARNA9, SCD5, SCRN3, SDC1, SEC23IP, SELE, SELL, SELP, SELPLG, SEMA4D,
SEPSECS, SERPINA1, SERPINA4, SERPINA5, SERPINB5, SERPINB6, SERPINB8, SERPING1, SFTPD, SIGLEC1, SIGLEC5, SLAMF7, SLAMF9, SLC35C1, SLC38A5, SLC3A2, SLK, SMUG1, SNORD79, SOS1, SP2, SPICE1, SPINK1, SPN, SPTY2D1,
SRCIN1, SRRM1, SSB, STAG1, STAT1, STAT6, STX1A, STX1B, STX2, TAAR8, TAGLN, TAOK3, TBX21, TCF20, TCHH, TF, TFRC, TG, TGFB1, TGFB2, THAP9, THPO, THSD7A, THY1, TLR1,
TLR2, TLR3, TLR4, TLR5, TLR6, TLR7, TLR9, TMEM121, TMEM9, TMEM98, TNF, TNFRSF10A, TNFRSF10B, TNFRSF13B, TNFRSF13C, TNFRSF17, TNFRSF18, TNFRSF1A, TNFRSF1B, TNFRSF25, TNFRSF4, TNFRSF8, TNFRSF9, TNFSF11, TNFSF13B,
TNFSF4, TNFSF9, TOMM40L, TOX, TP53, TPO, TPSAB1, TRIAP1, TRIM21, TRIM46, TSHR, TSLP, TXN, TXNRD3, VCAM1, VEGFA, VIL1, VIT, VWA7, VWF, WFDC1, YBX2, ZBTB25, ZKSCAN8, ZNF146,
ZNF654

Set: IgG immunoglobulin complex
